1-acylglycerophosphoserine O-acyltransferase activity
Canis lupus familiaris, Gene Ontology annotations

Catalysis of the reaction:a 1-acyl-sn-glycero-3-phospho-L-serine + an acyl-CoA = a 1,2-diacyl-sn-glycero-3-phospho-L-serine + CoA.

Identifier: GO:0106263
Parent terms: is a acyltransferase activity, transferring groups other than amino-acyl groups
Aspect: molecular function
Evidence codes: IEA electronic annotation

Genes annotated directly (2):
- MBOAT1 (membrane bound O-acyltransferase domain containing 1): enables, IEA
- LPCAT3 (lysophosphatidylcholine acyltransferase 3): enables, IEA
